mitochondrial complex I deficiency
Xenopus laevis, Alliance of Genome Resources disease annotations

A mitochondrial metabolism disease characterized by a wide range of manifestations including marked and often fatal lactic acidosis, cardiomyopathy, leukoencephalopathy, pure myopathy and hepatopathy with tubulopathy. Among the numerous clinical phenotypes observed are Leigh syndrome, Leber hereditary optic neuropathy and MELAS syndrome. It can have material basis in mutations in multiple different genes, both nuclear-encoded and mitochondrial-encoded.

Identifier: DOID:0060536
Synonyms: deficiency of mitochondrial NADH dehydrogenase component of complex I; isolated mitochondrial respiratory chain complex I deficiency; isolated NADH-coenzyme Q reductase deficiency; isolated NADH-CoQ reductase deficiency; isolated NADH-ubiquinone reductase deficiency; mitochondrial oxidative phosphorylation disorder
Parent terms: is a mitochondrial metabolism disease
Child terms with annotated genes: nuclear type mitochondrial complex I deficiency (52)
Evidence codes: IEA electronic annotation

Associated genes (2):
- ndufs1.L (NADH:ubiquinone oxidoreductase core subunit S1 L homeolog): implicated via orthology, IEA based on NDUFS1 (Hsa)
- ndufs1.S (NADH:ubiquinone oxidoreductase core subunit S1 S homeolog): implicated via orthology, IEA based on NDUFS1 (Hsa)

Further genes annotated to more specific terms (50):
ndufb7.S, ndufaf3.L, foxred1.S, ndufaf2.L, ndufb9.L, ndufa10.S, ndufb9.S, ndufa10.L, ndufa11.S, ndufa11.L, ndufs7.S, acad9.S, ndufb7.L, ndufs6.L, ndufv2.L, ndufs8.L, ndufs2.S, ndufb10.L, ndufs3.S, ndufb8.S, ndufs4.L, ndufaf1.L, ndufs3.L, ndufa8.L, ndufb3.L,
ndufs2.L, ndufa1.L, ndufb8.L, nubpl.L, ndufa1.S, foxred1.L, ndufv1.L, ndufa9.L, ndufa8.S, mtfmt.L, ndufaf6.L, ndufa12.S, ndufa6.L, ndufs6.S, ndufb10.S, ndufa13.L, ndufb3.S, ndufs4.S, ndufa2.L, ndufaf6.S, ndufaf5.L, ndufa6.S, ndufs7.L, ndufc2.S, ndufaf4.L
